Organism: Homo sapiens
Source: Rat Genome Database disease ontology annotations
Further genes annotated only to more specific terms: 11714
Evidence codes: IEP expression pattern

Genes annotated directly (1):
- DAXX (death domain associated protein): IEP PMID:23539629

Disease: Serous Cystadenoma
A cystic tumor of the ovary, containing thin, clear, yellow serous fluid and varying amounts of solid tissue, with a malignant potential several times greater than that of mucinous cystadenoma (CYSTADENOMA, MUCINOUS). It can be unilocular, parvilocular, or multilocular. It is often bilateral and papillary. The cysts may vary greatly in size. (Dorland, 27th ed; from Hughes, Obstetric-Gynecologic Terminology, 1972)
Identifier: DOID:9008844
Synonyms: Serous Cystadenomas
Parent terms: is a cystadenoma
Child terms with annotated genes: ovarian serous cystadenocarcinoma (11715)
